# dolichol-linked oligosaccharide biosynthetic process

Organism: Bos taurus
Source: Gene Ontology annotations
Aspect: biological process
Evidence codes: IBA biological aspect of ancestor; IDA direct assay; IEA electronic annotation; ISS sequence or structural similarity

The chemical reactions and pathways resulting in the formation of dolichol-linked oligosaccharide, usually by a stepwise addition of glycosyl chains to endoplasmic reticulum membrane-bound dolichol-P.

Genes annotated directly (8):
- DPM3 (dolichyl-phosphate mannosyltransferase subunit 3, regulatory): involved in, IBA
- ALG8 (ALG8 alpha-1,3-glucosyltransferase): involved in, ISS; IBA
- DPAGT1 (dolichyl-phosphate N-acetylglucosaminephosphotransferase 1): involved in, IDA PMID:2846531; IEA; ISS
- DPM1 (dolichyl-phosphate mannosyltransferase subunit 1, catalytic): involved in, IBA
- SRD5A3 (steroid 5 alpha-reductase 3): involved in, IBA; IEA
- ALG14 (ALG14 UDP-N-acetylglucosaminyltransferase subunit): involved in, IEA; IBA
- ALG6 (ALG6 alpha-1,3-glucosyltransferase): involved in, IBA; IEA
- DPM2 (dolichyl-phosphate mannosyltransferase subunit 2, regulatory): involved in, IBA

Genes annotated directly: involved in, IEA (8):
- ALG10 (ALG10 alpha-1,2-glucosyltransferase)
- ALG11 (ALG11 alpha-1,2-mannosyltransferase)
- ALG2 (ALG2 alpha-1,3/1,6-mannosyltransferase)
- ALG3 (ALG3 alpha-1,3- mannosyltransferase)
- ALG5 (ALG5 dolichyl-phosphate beta-glucosyltransferase)
- ALG9 (ALG9 alpha-1,2-mannosyltransferase)
- LOC107132045
- RFT1 (RFT1 homolog)

Further genes annotated to more specific terms (1):
NUS1

Identifier: GO:0006488
Synonyms: dolichol-linked oligosaccharide anabolism; dolichol-linked oligosaccharide biosynthesis; dolichol-linked oligosaccharide formation; dolichol-linked oligosaccharide synthesis; N-linked glycan precursor biosynthesis; N-linked glycan precursor biosynthetic process
Parent terms: is a carbohydrate derivative biosynthetic process; part of protein N-linked glycosylation
Child terms with annotated genes: dolichyl diphosphate biosynthetic process (1)
